# rostral-caudal axis duplication

Organism: Mus musculus (genes given as human orthologs)
Source: Harmonizome dataset MPO Gene-Phenotype Associations
Set type: phenotype
Association: gene-phenotype associations from phenotyping studies of knockout mice
Measurement: association by various assays depending on phenotype

partial or complete duplication of rostral-caudal axis structures (Mammalian Phenotype Ontology, MP_0012156)

Genes (9):
APC, AXIN1, GDF3, LDB1, LHX1, NCKAP1, PLPP3, TCF7L1, ZIC3

Link: http://www.informatics.jax.org/searches/Phat.cgi?id=MP:0012156
